microRNA set: response to vitamin D
Species: Homo sapiens
Database: miEAA, miRPathDB GO Biological process mature

microRNAs (4):
hsa-miR-125b-5p, hsa-miR-146a-5p, hsa-miR-204-5p, hsa-miR-574-3p
